microRNA set: testosterone dehydrogenase (NAD+) activity (GO:0047035)
Species: Mus musculus
Database: miEAA, GO Annotations indirect mature

microRNAs (4):
- mmu-miR-362-3p
- mmu-miR-17-5p
- mmu-miR-329-3p
- mmu-miR-325-3p
